# increased susceptibility to Paramyxoviridae infection

Organism: Mus musculus
Source: Mouse Genome Informatics, Mammalian Phenotype annotations of single-gene genotypes

increase in the likelihood that an organism will develop ill effects from infection with a Paramyxoviridae virus or from components of or toxins produced by a Paramyxoviridae virus

Genes whose perturbation gives this phenotype (3):
- Adar (adenosine deaminase, RNA-specific): Adar<tm1Olds>/Adar<tm1Olds> PMID:21173229
- Ifnar1 (interferon (alpha and beta) receptor 1): Ifnar1<tm1Agt>/Ifnar1<tm1Agt> PMID:9696838
- Slamf1 (signaling lymphocytic activation molecule family member 1): Slamf1<tm1Oono>/Slamf1<tm1Oono> PMID:17135325

Identifier: MP:0020952
Parent terms: is a increased susceptibility to Riboviria infection; is a abnormal susceptibility to Paramyxoviridae infection
Child terms with annotated genes: increased susceptibility to Paramyxoviridae infection induced morbidity/mortality (1)
